Organism: Mus musculus
Source: ChIP-Atlas target genes
Method: ChIP-seq peaks within 1 kb of the transcription start site, averaged over public experiments; at most 1,000 genes are listed

Genes ranked by mean peak score (1000):
Asmt Sspn Npas4 Cacng2 Hjurp A730008H23Rik Dynlt2a2 Dynlt2a3 Oasl1 Tcte3 Ermardl2 Xkr7 Ermardl1 Trmt61a Scrt1 Celsr3 Cyb5r4 Tsr3 Gnptg Pou2f1 Crnkl1 Cfap61 Cpsf1 Sfi1 Gle1
Tma16 Mettl1 Eef1akmt3 Utp20 Mcph1 Ap1g1 Nme1 Tatdn3 Nsl1 Gar1 Golga7b Ermard Vps33a Yif1a Thg1l Zfpl1 Cdca5 Psme3 Cstf1 Aurka Lrr1 Diablo Sugp2 Armc6 Polq
Sgo2a Cpeb4 Hspa12a Eno4 Wdr4 Iqsec3 Ccng2 Fbxo5 Synj1 Kif20a Brd8 Smc2 Pts Ndc80 Lsm2 Kif20b Bub1 Mtg1 Kif15 1110059G10Rik Rnf14 Gpatch4 Esco1 Mrpl44 Exosc6
Rrp15 Bard1 Mtfr2 Sass6 Dph1 Kif2c Kctd9 Cdca2 E2f5 Ctcf Sumf1 Kif11 Upf3a Lactb Vti1b Nsfl1c Birc5 Rrs1 Arhgap11a Nup54 Atp6v1h Nol8 Cenpp Uspl1 Med16
Madd Gtf2h3 Eif2b1 Wdr62 Mnd1 Matcap2 Lrp11 Slc39a13 Fancd2 Emc3 Psmd3 Dcp1a Ubn2 Tdp1 Taco1 Clptm1l Adh5 Lemd2 Ccnb2 Fra10ac1 Trip13 Brd9 Sft2d3 Mtf2 Zfp398
Btbd8 Nol12 Nr1d2 Ckap2l Cfap298 Uhrf1 Fam161b Coq6 Frg1 Mrpl30 Mitd1 Thoc1 Prdm4 Aspm Ddx18 Anapc5 Trp53rkb Klhl24 Hmgn2 Dennd6b Mybl2 Urgcp Trip4 Ppp4r3b Gmfb
Galk2 Cops2 Tbck Aimp1 Knop1 Iqck Barhl1 Dffb Cep104 Nek2 Rad51 Gtf3c4 Ddx31 Rps29 Xrn1 Erlin2 Nuf2 Rtel1 Fam8a1 Wdr74 Ect2 Mindy2 Stam2 Mrpl39 Utp25
Crebrf Dync2i2 Vps29 Rad9b Mms22l Shq1 Stx16 Pomt2 Gstz1 Slc25a32 Dcaf13 Scfd1 Rnf166 Ctu2 Polr3b Ddx55 Srd5a1 Nsun2 Snrpe Rrp12 Cenpw Yars1 S100pbp H3c15 H3c14
Hemk2 Wdr36 Wdhd1 Socs4 Smc6 Gen1 Pcmt1 Nudcd3 Nup133 Anln Mob4 Dcaf10 Elmod2 Rnaset2b Ramac Drg2 Rnaseh1 Utp3 Erdr1x Lsm5 Dhx16 Dhx33 Lamtor3 Crebzf Opa1
Zfp113 Cenpf Zfp688 Pold3 Vamp3 Pemt Med23 Mrpl1 Prkar1b Dnaaf5 Pex3 Adnp Adat2 Trap1 Heatr1 Gne Nup85 Mettl25 Ccdc59 Ap3s2 Vps13d Srp19 Zfp868 Mtmr10 BC052040
Kctd5 Noc4l Ddx51 Med18 Top3b Rnaset2a Anks3 Dnaaf8 Scfd2 Dhx30 Fitm2 Lrpprc Tbc1d13 Eapp Golga5 Casc3 Klhl18 Kif9 Mettl18 BC055324 Pink1 Rmi2 Ncoa5 Prpf19 Med6
Ndufs3 Mtmr6 Kbtbd4 Ttk Uchl5 Ro60 Tsen15 Fbxw9 Parpbp Nup37 Ccna2 Abhd10 Stmn1 Epc1 Zgrf1 Larp7 BC048403 Hsf1 Bop1 Xpc Lsm3 Haus6 Ppwd1 Cenpk Ndufa10
Luc7l Knl1 Ska3 Mrpl57 Xpot Shc1 Cks1b Ccni 2010109A12Rik Kbtbd7 Nelfb Ccny Pcx Exd2 Lipt2 Mis18bp1 Spire2 9130401M01Rik Ddost Ttc4 Usp14 Vamp4 Trmt6 Mcm8 Anapc10
Abce1 Ptdss2 Cluh Nat10 Unc50 Eif3e Coa5 Zfp869 Rb1cc1 Papolg Foxj3 Exoc2 Timm9 2700049A03Rik Lrrc59 Sdf4 Rpusd2 B3galt6 Ndc1 Dscc1 Zfp729a Snrnp48 Polr3d Nagpa Ttc27
Hps5 Gtf2h1 Palb2 Dctn5 Vps51 Nol11 Calm3 Mdn1 Xtbd1 Iqch Aagab Tpx2 Arid4a Kmt2c Alg1 Naa40 Taf9 Rad17 Ak6 Rangap1 Fam149b Ecd Fam227b Dtwd1 Adrm1
Kiz Efcab11 Nbr1 Pierce2 Ccpg1 Brca1 Yeats4 Gpatch3 Frg2f1 Ebna1bp2 Cfap57 Ddx46 Emc7 Tnrc6b Nop58 Diaph3 Nudt15 Sun2 Snrpd3 Gucd1 Dpp8 C1qbp Nup205 Epg5 Rnaseh2b
Rbl1 Espl1 Polr3e Sf3a3 Sgf29 Ints7 Dtl Ino80 Rbm48 Pex1 Smc4 Ift80 Hrob Ezh2 Cdiptos Cdipt Shcbp1 Dnmt1 Zzef1 Cyb5d2 Ttll5 Slc25a26 Erg28 Fam222a Ints14
Tigd5 Secisbp2 Htra2 Eef1d Spout1 Nop2 Snapin Iws1 Washc2 Net1 Mterf1b Atic Eprs1 Phb2 Emg1 Scap Dazap1 Pprc1 Nucleolin Mettl9 Vmn2r4 Pbk Mterf1a Zfat Kpna2
Zcchc7 Ferry3 Adprs Wee1 Spice1 Zfp81 Ctdp1 Nfyc Ndufs7 Vac14 Slbp Syf2 Srgap2 Mphosph10 Mcee Nip7 Cog8 Rab28 Btbd9 Ube2q1 Rcc1l Serpinb6a Ripk1 Marchf8 Ube2c
Taf4b Esyt2 Ubfd1 Ears2 Cep72 Stk11ip Naa35 Ppp2r5a Iqgap3 Dyrk1b Rbm6 Rad51ap1 Cenps Ppih Gatad2a Prkcsh Ppat Paics Odad3 Letmd1 Vta1 Immt Gid4 Trp53inp1 Llph
Ccne2 Krr1 Prr3 Gnl1 Noc2l Cmtr1 Pibf1 Dis3 Oxsm Tfb2m Cnst Wdr27 Mrpl3 Hlcs 1600012H06Rik Nup214 Haspin Smyd5 Ppip5k2 Gin1 Sgo1 Pinx1 Prepl Camkmt Pwp2
Gmcl1 Ssbp1 Topbp1 Knstrn Pdss1 Esco2 Smu1 Tdp2 Acot13 Rbm22 E2f2 Spg11 Troap Fam162a Mix23 Ate1 Mdh1b Fastkd2 Ndufa12 Rbsn Trmt44 Mcm3 C2cd5 Utp15 Ankra2
Gosr1 Rcc1 Bcas3 Slc35a1 Sf3b5 Mios E2f3 Mfsd8 Hmgb1 Prpf18 Ube2j2 Nup93 Tbc1d7 Tbc1d14 Lonp1 Catsperd Noc3l Nufip1 Gpalpp1 Slf2 Pdp1 Lats1 Usp30 Ndufaf7 Cebpz
Atad3a Tnpo3 Ncbp2 Gpn3 Fam216a Ncbp2as2 Cct8 Uqcc3 Prmt7 Trpc4ap Sirt3 Psmd13 Trnt1 Tgfbrap1 Eef1akmt2 Dpy19l4 Ncapg Mrpl27 Eme1 Aopep Tmem129 Tacc3 Lrrc8a Kmt5b Dus2
Ddx28 Kifc5b Wdr41 Usp16 Cops3 Cnih1 Trappc8 Tcf12 Sac3d1 Ddx21 Ddx20 Eif4e2 Pole4 Pom121 AW549877 Pex19 Pnpla8 Chmp1b Rpf2 Med17 Fam72a Pyroxd1 Ngly1 Phf5a Aco2
Ccdc126 Vps13b Ptrhd1 Cenpo Dimt1 Unc13a Larp4 Inip Cdca4 C87436 Slc25a46 Dhodh Ube2f Naa25 Kdm3a Rad54l2 Kbtbd6 Yipf2 Timm29 Serinc3 Pop7 Heatr3 Dynlt1b Togaram1 Klhl28
Tas1r1 Nol9 Cdca8 Airim Stat1 Pih1d2 Nkapd1 Ppp4r3a Ltv1 Ttc13 Arv1 Birc6 Hspa9 Nle1 Lin9 Ccm2 Tfip11 Dusp12 Prmt3 Xpo6 Rbm25 Zcwpw2 Azi2 Tmem203 Ndor1
Hmgb2 Mrps33 Rundc1 Ptges3l Ikbkb Zc3h15 Gtf3c6 Ints13 Fgfr1op2 Fus AI597479 Pisd Kdelr2 Ncbp3 Wwp1 Rab11fip2 Snrpc Dars1 Brpf1 Atp6v0e Rbm19 Zfp433 Gm32687 Ark2n Rnf187
Kdm1a Polr2b Noa1 Hps3 Sepsecs Sgsm2 Cep295 Fancc Mmadhc Ccdc86 Rab33b Rpn2 Mroh8 Lig3 Klhl21 Shoc2 Bbip1 Psmd12 Vdac2 Rptor Spcs1 Glt8d1 Akap10 Tex10 Cnnm3
Zpbp Ptcd2 Prc1 Mrps27 Afg2a Nudt6 Nme2 Mrps15 Zdhhc3 Rnpc3 Exosc7 Eed U2surp Vmac Pias1 Ndufa11 Dus1l Crbn Rcl1 Kifc1 Fam117b Sbno2 Mrto4 Ikzf5 Emc1
Acadsb Clpp Ncapg2 Dus4l Cog5 Nubpl Ahi1 Snrpa1 Pms2 Kansl3 Aimp2 Uggt1 Farsa Phrf1 Abhd18 Fbxl3 Wdr43 Zfp180 Sec22b Zfp101 Golga1 Rps19bp1 Acp2 Atrn Disp2
Mrpl58 Fan1 Ppp1r7 Pask D5Ertd579e Cops8 Mcoln1 Slc61a1 Cltc Cox18 Capn10 Urb1 Tial1 Nelfa Pcid2 Cul4a Rsad1 Dnajc11 Nek4 Yipf4 Metap1d Eefsec Sec31a Thada Ndufa9
Ubxn1 Rhot1 Tnrc6a Ckap5 Rer1 Morn1 Kmt2d Gabpb2 Ift88 Ddb1 Cox8a Trub2 Ncdn AU040320 Fasn Seh1l Rae1 Wars2 Flcn Exoc5 Ap5m1 Ppm1a Napepld Coq9 Ciapin1
Rccd1 Colgalt1 Atr 1700065D16Rik Urb2 Taf5l Snrpd1 Ulk2 Letm1 Pofut2 Opn3 Zfp367 Tef Snip1 Erap1 Dync1li2 Psmg1 Psmg4 Ascc3 Nras Trmt10c Tpp2 Etaa1 Zscan25 Hmgxb4
Elp1 Abitram Wdr53 Rc3h1 Mtres1 Fbxo45 Ythdf3 Rbm34 Pusl1 Acap3 Slc30a5 Nfat5 Vps4b Gorasp2 Wdr45b Psmc2 Serp1 Eif2a Rbks Babam2 Aacs Nploc4 Cep128 1700066M21Rik Kif18b
Riok1 Cage1 Tspan4 Atg16l1 Ap1ar Wdr48 Naxd Cmc2 Cenpn Cep135 Nfx1 Ndufc2 Gins3 E4f1 Srsf11 Slc35a5 Dhx8 Atg3 Tmem242 Mrps10 Fam204a Fam219a Dnai1 Tmco1 Zhx1
Mtmr9 Rab39a Gpatch1 Eif2b5 Trim39 Cdk11b Lsm11 Stat3 Rnf7 Heatr5a Hint3 Slx4ip Mkks Mrm3 Glod4 Cox7a2 Nolc1 Secisbp2l Sdad1 Psip1 Sugt1 Prkab2 Limk2 Mcm7 Cdk1
Ap4m1 Atp5mc2 Ube2t Polr2l Mapkapk5 Tcerg1 Ipo7 Zfp560 Snw1 Mettl4 Yeats2 Vcpkmt Maco1 Hgh1 Taf1a Eif1ad Cks2 Banf1 Trim37 Rnf214 Pcsk7 Atp5mj Sart3 Osbpl9 Gtse1
Coq5 Ankle2 Aasdh Ints10 Hars2 Hars1 Cep55 Rsrc2 Kntc1 Wdfy1 Slc35b1 Baz1b Cct4 Ttf1 Terf2 Ube3c Polr1f Dnaaf10 Pno1 Ppan Raf1 Mfsd1 Psmg2 Cep76 Rtbdn
Hdlbp Zfp24 Kdm3b Tecpr2 Psma6 Cinp Uba5 Acad11 Chmp6 Mis18a Mcrs1 Siral2 Smim8 Mon1b Tut7 Gtf3c5 Mecr Sez6l2 Ostm1 Asphd1 Nol10 Srsf7 Pex7 Ccar2 Med9

Factor: Hdac1 (histone deacetylase 1)
